Pathway: phenylalanine metabolic pathway
Species: Rattus norvegicus
Database: Rat Genome Database Pathway Ontology annotations
Description: Those metabolic reactions involved in the synthesis, utilization and/or degradation of phenylalanine, an essential amino acid. Along with tyrosine and tryptophan, it is one of the three aromatic amino acids.
Identifier: PW:0000053
Parent terms: is a hydrophobic amino acid metabolic pathway; is a amino acid metabolic pathway (KEGG)
Evidence codes: IEA electronic annotation

Genes annotated directly: IEA from KEGG (15):
- Aldh1a3 (aldehyde dehydrogenase 1 family, member A3)
- Aldh3a1 (aldehyde dehydrogenase 3 family, member A1)
- Aldh3b1 (aldehyde dehydrogenase 3 family, member B1)
- Aoc3 (amine oxidase, copper containing 3)
- Ddc (dopa decarboxylase)
- Got1 (glutamic-oxaloacetic transaminase 1)
- Got2 (glutamic-oxaloacetic transaminase 2)
- Hpd (4-hydroxyphenylpyruvate dioxygenase)
- Lao1 (L-amino acid oxidase 1)
- Maoa (monoamine oxidase A)
- Maob (monoamine oxidase B)
- Mif (macrophage migration inhibitory factor)
- Pah (phenylalanine hydroxylase)
- Prdx6 (peroxiredoxin 6)
- Tat (tyrosine aminotransferase)
